regulation of embryonic pattern specification (GO:1902875)
Drosophila melanogaster, FlyEnrichr library GO Biological Process GeneRIF

Set type: genes linked to the term through PubMed papers that mention both

Genes (17):
- cno (canoe)
- spg (sponge)
- wit (wishful thinking)
- bsk (basket)
- Scr (Sex combs reduced)
- ey (eyeless)
- Dll (Distal-less)
- dpp (decapentaplegic)
- AstA (Allatostatin A)
- Capa (Capability)
- nub (nubbin)
- cindr (CIN85 and CD2AP related)
- Ced-12 (Ced-12)
- Dh31 (Diuretic hormone 31)
- eve (even skipped)
- wg (wingless)
- en (engrailed)
